Set: 16936776-GeneList
Species: Homo sapiens
Database: Harmonizome dataset GeneSigDB Published Gene Signatures
Study: PMID:16936776
Link: http://genesigdb.org/genesigdb/signaturedetail.jsp?signatureId=16936776-GeneList
Set type: PubMedID
Association: gene-PubMedID associations by PubMedID of publication reporting gene signature
Measurement: association by data aggregation

Genes (175):
A2M ADCK5 ADGRG1 AIF1L AMH ANGPTL4 ANXA5 AQP5 ASPM ATP6V0A4 B3GNT3 BAALC BMP7 BPIFB1 BRCA1 BSPRY BTF3 BUB1 C1R C1S C3orf18 CARTPT CBX7 CDC23 CDCA5
CDCA8 CDH11 CDK1 CDK17 CEBPD CEP55 CHPT1 CILP CKMT1B CLCN2 CLDN1 CLN5 COCH CPNE4 CSAG2 CSRNP1 CTPS1 CTSK CTSV DCN DNMT3B DSCC1 DTYMK DUSP5 E2F8
EBP EDN3 EEF1E1 EIF4EBP1 EPHA2 ETFB EXO1 FA2H FADD FANCA FBLN1 FBN1 FBXL6 FIRRM GALK2 GAS6 GOLGB1 GSDMB GSE1 HIBADH HS6ST2 HSPA14 IFT81 IL20RB INTS10
ITSN2 KCTD8 KIF25-AS1 LIPF LNPEP LOXL1 LRRC17 LUC7L LUM MAB21L4 MAD2L1 MAGOHB MBP MCEE MCM3 MELK MLLT1 MRPL13 MTFR2 MYBL2 MYRIP NAE1 NANOG NASP NDC80
NDUFS6 NUCKS1 NUDT10 OMD OR4K13 OR5B12 OR5M3 OTUD6B PALLD PARPBP PCNT PDGFC PDX1 PIGV PIKFYVE PKMYT1 PLN PMP22 POLD1 PPFIA1 PPIC PRAME PSMD14 PSMD2 PSMD7
PSMG1 PTPRF PTTG1 RAB22A RACGAP1 RAD54L RASIP1 RBM7 RGCC RNASE9 RNFT2 ROPN1L RPL3 RTKN2 SCAF4 SEMA4C SFRP4 SGTB SH3BGRL SHANK3 SHMT2 SHOX2 SLC25A25 SLC30A6 SLC35B1
SMARCA4 SMOC2 SOX11 SPAG5 SPARCL1 SPDEF SQLE SRPK1 SSR2 STX6 TAF1C TESK1 TGFBR3 TIMELESS TNNC2 TNNI2 TPSAB1 TRIM24 TXNIP UBE2Z UHRF1 WIPI1 ZFP3 ZMYND11 ZWINT
